Organism: Homo sapiens
Source: Enrichr library Orphanet Augmented 2021
Set type: genes associated with a disease
Resource: http://www.orphadata.org/

Genes (101):
- ABCE1 (ATP binding cassette subfamily E member 1)
- BMS1 (BMS1 ribosome biogenesis factor)
- BRIX1 (biogenesis of ribosomes BRX1)
- CAND1 (cullin associated and neddylation dissociated 1)
- CCT2 (chaperonin containing TCP1 subunit 2)
- CCT6A (chaperonin containing TCP1 subunit 6A)
- CDC23 (cell division cycle 23)
- COA7 (cytochrome c oxidase assembly factor 7)
- CPSF2 (cleavage and polyadenylation specific factor 2)
- CSE1L (chromosome segregation 1 like)
- CSTF3 (cleavage stimulation factor subunit 3)
- DARS2 (aspartyl-tRNA synthetase 2, mitochondrial)
- DCAF13 (DDB1 and CUL4 associated factor 13)
- DDX1 (DEAD-box helicase 1)
- DSCC1 (DNA replication and sister chromatid cohesion 1)
- EIF2S1 (eukaryotic translation initiation factor 2 subunit alpha)
- EPRS1 (glutamyl-prolyl-tRNA synthetase 1)
- ERI2 (ERI1 exoribonuclease family member 2)
- ESF1 (ESF1 nucleolar pre-rRNA processing protein)
- EXOC5 (exocyst complex component 5)
- FARSB (phenylalanyl-tRNA synthetase subunit beta)
- G3BP1 (G3BP stress granule assembly factor 1)
- GART (phosphoribosylglycinamide formyltransferase, phosphoribosylglycinamide synthetase, phosphoribosylaminoimidazole synthetase)
- GEMIN5 (gem nuclear organelle associated protein 5)
- GNL2 (G protein nucleolar 2)
- GNPNAT1 (glucosamine-phosphate N-acetyltransferase 1)
- GSTCD (glutathione S-transferase C-terminal domain containing)
- GTF3C3 (general transcription factor IIIC subunit 3)
- GTF3C4 (general transcription factor IIIC subunit 4)
- GTPBP4 (GTP binding protein 4)
- HACD3 (3-hydroxyacyl-CoA dehydratase 3)
- HSPA4 (heat shock protein family A (Hsp70) member 4)
- IARS1 (isoleucyl-tRNA synthetase 1)
- IPO11 (importin 11)
- IPO5 (importin 5)
- IPO7 (importin 7)
- LARP4 (La ribonucleoprotein 4)
- LARS1 (leucyl-tRNA synthetase 1)
- LRPPRC (leucine rich pentatricopeptide repeat containing)
- MAK16 (MAK16 homolog)
- METAP2 (methionyl aminopeptidase 2)
- MNAT1 (MNAT1 component of CDK activating kinase)
- MRPL19 (mitochondrial ribosomal protein L19)
- MRPL3 (mitochondrial ribosomal protein L3)
- MTREX (Mtr4 exosome RNA helicase)
- NAA15 (N-alpha-acetyltransferase 15, NatA auxiliary subunit)
- NANP (N-acetylneuraminic acid phosphatase)
- NCBP1 (nuclear cap binding protein subunit 1)
- NDC1 (NDC1 transmembrane nucleoporin)
- NIFK (nucleolar protein interacting with the FHA domain of MKI67)
- NLN (neurolysin)
- NOC3L (NOC3 like DNA replication regulator)
- NOL10 (nucleolar protein 10)
- NOL11 (nucleolar protein 11)
- NPM1 (nucleophosmin 1)
- NUDCD1 (NudC domain containing 1)
- NUP35 (nucleoporin 35)
- OGFOD1 (2-oxoglutarate and iron dependent oxygenase domain containing 1)
- OLA1 (Obg like ATPase 1)
- PAICS (phosphoribosylaminoimidazole carboxylase and phosphoribosylaminoimidazolesuccinocarboxamide synthase)
- POLR1B (RNA polymerase I subunit B)
- PPAT (phosphoribosyl pyrophosphate amidotransferase)
- PPIL1 (peptidylprolyl isomerase like 1)
- PSMD1 (proteasome 26S subunit, non-ATPase 1)
- PSMD12 (proteasome 26S subunit, non-ATPase 12)
- PSMD14 (proteasome 26S subunit, non-ATPase 14)
- PUS7 (pseudouridine synthase 7)
- RAD54B (RAD54 homolog B)
- RAN (RAN, member RAS oncogene family)
- RARS1 (arginyl-tRNA synthetase 1)
- RPE (ribulose-5-phosphate-3-epimerase)
- RPF2 (ribosome production factor 2 homolog)
- RPL7L1 (ribosomal protein L7 like 1)
- RRP15 (ribosomal RNA processing 15 homolog)
- SEC23IP (SEC23 interacting protein)
- SSB (small RNA binding exonuclease protection factor La)
- SUPT16H (SPT16 homolog, facilitates chromatin remodeling subunit)
- SUV39H2 (SUV39H2 histone lysine methyltransferase)
- TARS1 (threonyl-tRNA synthetase 1)
- TEX10 (testis expressed 10)
- TIPIN (TIMELESS interacting protein)
- TMA16 (translation machinery associated 16 homolog)
- TMEM237 (transmembrane protein 237)
- TNPO1 (transportin 1)
- TOMM70 (translocase of outer mitochondrial membrane 70)
- TRMT5 (tRNA methyltransferase 5)
- TRUB1 (TruB pseudouridine synthase family member 1)
- TSR1 (TSR1 ribosome maturation factor)
- UMPS (uridine monophosphate synthetase)
- UTP15 (UTP15 small subunit processome component)
- WDHD1 (WD repeat and HMG-box DNA binding protein 1)
- WDR12 (WD repeat domain 12)
- WDR3 (WD repeat domain 3)
- WDR36 (WD repeat domain 36)
- WDR43 (WD repeat domain 43)
- WDR75 (WD repeat domain 75)
- XPOT (exportin for tRNA)
- YAE1 (YAE1 maturation factor of ABCE1)
- ZBED8 (zinc finger BED-type containing 8)
- ZNF146 (zinc finger protein 146)
- ZNF670 (zinc finger protein 670)

Set: Combined oxidative phosphorylation defect type 26 ORPHA:477684
